5'-3' exonuclease activity
Gallus gallus, Gene Ontology annotations

Catalysis of the hydrolysis of ester linkages within nucleic acids by removing nucleotide residues from the 5' end.

Identifier: GO:0008409
Parent terms: is a exonuclease activity
Child terms with annotated genes: 5'-3' RNA exonuclease activity (6); 5'-3' DNA exonuclease activity (7)
Aspect: molecular function
Evidence codes: IBA biological aspect of ancestor; IEA electronic annotation; ISS sequence or structural similarity

Genes annotated directly (7):
- EXOG (exo/endonuclease G): enables, IBA; IEA
- DCLRE1C (DNA cross-link repair 1C): enables, IEA
- XRN2 (5'-3' exoribonuclease 2): enables, ISS; IEA
- FAN1 (FANCD2/FANCI-associated nuclease 1): enables, IBA; IEA
- XRN1 (5'-3' exoribonuclease 1): enables, IEA
- DCLRE1B (DNA cross-link repair 1B): enables, IEA; ISS
- FEN1 (flap structure-specific endonuclease 1): enables, IEA; IBA

Further genes annotated to more specific terms (7):
- PLD4 (phospholipase D family member 4)
- MGME1 (mitochondrial genome maintenance exonuclease 1)
- DCP2 (decapping mRNA 2)
- CPSF3 (cleavage and polyadenylation specific factor 3)
- PLD3 (phospholipase D family member 3)
- DCLRE1A (DNA cross-link repair 1A)
- EXO1 (exonuclease 1)
